Phenotype: embryonic central brain
Species: Drosophila melanogaster
Database: FlyBase phenotype annotations (phenotypic class, or the anatomical structure affected)
Description: Brain of the embryo that excludes the optic lobes. It includes the protocerebrum, deutocerebrum and tritocerebrum.
Identifier: FBbt:00005662
Parent terms: is a anterior ectoderm derivative; is a central brain; part of embryonic brain
Child terms with annotated genes: embryonic deutocerebrum (6); embryonic tritocerebrum (6); embryonic central brain glial cell (4)

Genes whose perturbation gives this phenotype (7):
- Egfr (Epidermal growth factor receptor): Egfr<f1> (heat sensitive) PMID:12646129
- oc (ocelliless): oc<76> PMID:17070515
- fkh (fork head): fkh<6> PMID:17070515
- vn (vein): vn<ΔP25> PMID:12646129
- rho (rhomboid): rho<7M43> PMID:12646129
- tll (tailless): tll<l49> PMID:17070515
- sim (single-minded): sim<2> PMID:12646129

Further genes annotated to more specific terms (7):
- Dr (Drop)
- btd (buttonhead)
- ems (empty spiracles)
- vnd (ventral nervous system defective)
- lab (labial)
- D (Dichaete)
- gcm (glial cells missing)
